# cornified envelope assembly

Organism: Gallus gallus
Source: Gene Ontology annotations
Aspect: biological process
Evidence codes: IEA electronic annotation

The aggregation, arrangement and bonding together of a set of components to form a cornified envelope.

Genes annotated directly (2):
- HDAC3 (histone deacetylase 3): involved in, IEA
- UGCG (UDP-glucose ceramide glucosyltransferase): involved in, IEA

Identifier: GO:1903575
Synonyms: cornified envelope formation
Parent terms: is a plasma membrane organization; is a membrane assembly
